Organism: Homo sapiens
Source: miEAA, miRWalk GO mature

microRNAs (27):
hsa-miR-32-5p hsa-miR-877-3p hsa-miR-16-5p hsa-miR-146b-5p hsa-miR-324-3p hsa-miR-615-3p hsa-miR-138-5p hsa-miR-149-5p hsa-miR-375-3p hsa-miR-340-5p hsa-miR-93-5p hsa-miR-218-5p hsa-miR-330-5p hsa-miR-215-5p hsa-miR-124-3p hsa-miR-146a-5p hsa-miR-100-5p hsa-let-7b-5p hsa-miR-423-3p hsa-miR-33a-5p hsa-miR-192-5p hsa-miR-128-3p hsa-miR-130b-3p hsa-miR-21-5p hsa-miR-96-5p
hsa-miR-125a-5p hsa-let-7e-5p

microRNA set: GO0043422 protein kinase b binding
